# ribosomal large subunit biogenesis

Organism: Nakaseomyces glabratus CBS 138
Source: Gene Ontology annotations
Aspect: biological process
Evidence codes: IEA electronic annotation

A cellular process that results in the biosynthesis of constituent macromolecules, assembly, and arrangement of constituent parts of a large ribosomal subunit; includes transport to the sites of protein synthesis.

Genes annotated directly (2):
- CAGL0L10516g: acts upstream of or within, IEA
- CAGL0L00341g: acts upstream of or within, IEA

Further genes annotated to more specific terms (2):
- CAGL0G09130g
- CAGL0M10197g

Identifier: GO:0042273
Synonyms: ribosomal large subunit biogenesis and assembly
Parent terms: is a ribonucleoprotein complex biogenesis; part of ribosome biogenesis
Child terms with annotated genes: ribosomal large subunit assembly (2); maturation of LSU-rRNA (2)
